Hyperparathyroidism
Homo sapiens, Enrichr library DisGeNET

Set type: genes associated with a disease
Resource: https://www.disgenet.org

Genes (46):
- CDC73 (cell division cycle 73)
- PTH (parathyroid hormone)
- TSC1 (TSC complex subunit 1)
- CDKN1A (cyclin dependent kinase inhibitor 1A)
- ACE (angiotensin I converting enzyme)
- HPT (hypoparathyroidism)
- BTF3P11 (basic transcription factor 3 pseudogene 11)
- PLCB3 (phospholipase C beta 3)
- EZH2 (enhancer of zeste 2 polycomb repressive complex 2 subunit)
- WT1 (WT1 transcription factor)
- MEN1 (menin 1)
- SST (somatostatin)
- TNFRSF11B (TNF receptor superfamily member 11b)
- CDKN2C (cyclin dependent kinase inhibitor 2C)
- TNFSF11 (TNF superfamily member 11)
- OCRL (OCRL inositol polyphosphate-5-phosphatase)
- APC (APC regulator of Wnt signaling pathway)
- AP2S1 (adaptor related protein complex 2 subunit sigma 1)
- VDR (vitamin D receptor)
- PPY (pancreatic polypeptide)
- CTNNB1 (catenin beta 1)
- CDKN2B (cyclin dependent kinase inhibitor 2B)
- TNF (tumor necrosis factor)
- SLC12A1 (solute carrier family 12 member 1)
- RET (ret proto-oncogene)
- GNA11 (G protein subunit alpha 11)
- EGFR (epidermal growth factor receptor)
- PTHLH (parathyroid hormone like hormone)
- GAST (gastrin)
- CASR (calcium sensing receptor)
- PTH1R (parathyroid hormone 1 receptor)
- HNF1B (HNF1 homeobox B)
- IL6R (interleukin 6 receptor)
- LEP (leptin)
- CDKN3 (cyclin dependent kinase inhibitor 3)
- CDKN1B (cyclin dependent kinase inhibitor 1B)
- USP6 (ubiquitin specific peptidase 6)
- TCHP (trichoplein keratin filament binding)
- IL6 (interleukin 6)
- GNAS (GNAS complex locus)
- HRAS (HRas proto-oncogene, GTPase)
- PPR1 (Photoparoxysmal response 1)
- GCM2 (GCM transcription factor 2)
- CCND1 (cyclin D1)
- LEPR (leptin receptor)
- FGF23 (fibroblast growth factor 23)
